desmosome disassembly
Sus scrofa, Gene Ontology annotations

The controlled breakdown of a desmosome. A desmosome is a patch-like intercellular junction found in vertebrate tissues, consisting of parallel zones of two cell membranes, separated by an space of 25-35 nm, and having dense fibrillar plaques in the subjacent cytoplasm.

Identifier: GO:0035921
Synonyms: desmosome dissociation
Parent terms: is a desmosome organization; is a cell-cell junction disassembly
Aspect: biological process
Evidence codes: IEA electronic annotation

Genes annotated directly (1):
- SNAI2 (snail family transcriptional repressor 2): involved in, IEA
